Organism: Homo sapiens
Source: ChEA3 tissue library, adipose
Content: genes co-expressed with the factor in samples of this tissue

Co-expressed genes (300):
XKR4, TAT, GCNT3, SLC52A1, AC012454.4, TPH1, TMEM239, RBM22P2, NR6A1, RP11-15G8.1, TMEM105, RP1-296G17.3, AICDA, RBFOX3, FAM74A4, ZNF492, RP1-34L19.1, CA14, MKRN9P, PABPC1L2A, CCNB3P1, B3GALT1, MYH7B, LRAT, PLD5,
CACNA1E, WIPF3, CFAP107, MTRNR2L7, BEND2, COL19A1, RP11-44M6.3, MIR9-1HG, POU2F3, PEAK3, ATP8A2, AKNAD1, ADD2, ATP2C2, TNFSF15, CIMIP2A, CRB1, RP11-542C16.2, ZNF285, RPS7P1, TNIP3, ZNF483, STPG2, KB-1980E6.2, SLC36A2,
RP11-548H18.2, FBXO24, WBP2NL, LCA5L, BCORP1, GEMIN6, RP11-270M14.1, AC083899.1, MEIOSIN, NOL4, STXBP4, FTH1P11, KCTD9P1, TMEM266, NIFKP4, BRD7P1, HNF4A, RP11-680E19.1, MIP, LRRC19, CTD-2370N5.3, SLC18A1, ATP1A4, ARK2C, C10orf67,
SERBP1P5, CTB-60B18.10, HDAC1P2, AOC1, NLGN3, AGBL2, NEUROD1, KCNMB1, RP11-234A1.1, ABC7-42418200C9.1, EEF1A1P33, PSMC1P2, MDGA2, RP11-451G4.2, DDX11L9, RP3-347M6.2, SLC35G3, OR7E55P, RPS13P2, THRAP3P1, RPL7P10, OR7E21P, RP3-455H14.1, RP11-356C4.6, RPL6P2,
KCNJ15, RPS4XP13, TBC1D3JP, AP000357.4, RP11-525E9.1, LINC00431, AC008686.1, RP5-928E24.4, KRTAP5-4, TP53TG3D, DLGAP1, STK33P1, UBTFL11, IL1RAPL1, SUCLG2P4, HTATSF1P1, OTUD4P1, EEF1A1P31, RP11-571F15.3, RP4-673D20.6, PHF5AP1, ABC13-47656900H15.1, PRAMEF17, YBX2P1, MTRF1LP2,
RP11-109N23.5, RP11-159K7.1, PTGES3P3, DNAJC19P1, TAGLN2P1, HMGN1P30, TNRC18P3, UBE2V1P9, RP11-375N9.2, EPHX4, RP11-179A10.2, MKI67P1, SFI1, OR7E148P, CCNL2P1, OR4F6, CH507-42P11.1, RP11-820K3.2, AC140076.1, SEC63P2, TUBBP2, CBX1P2, ZSWIM1, Z69890.1, RP11-349G13.3,
RP11-423E7.1, AC009948.7, TPI1P1, CTD-2017C7.3, OR7E126P, RP11-603J24.7, RGS9, SLC13A1, RP11-101E3.5, CYP51A1P2, TUBBP1, RP11-694O4.1, AANAT, FBXO36, RP11-72K17.1, UNC93B3, RP11-47F1.1, PCDH15, WI2-89927D4.1, RP11-567O18.1, LPAR3, CTD-2521M24.4, NUCLEOLINP1, TATDN2P3, ZBTB8B,
SMIM18, GJA1P1, OPRK1, GBA3, CENPUP2, EEF1A1P25, AC138517.6, RSKR, RP11-484L7.1, KRT18P5, RP11-38O23.4, TAS2R3, AC005752.10, SUGT1P1, AC004076.9, TRMT9B, PPIAL4G, AP004289.2, MARVELD2, AC002429.5, NKX3-1, FTOP1, ALG1L1P, TIMM50, DAW1,
TPT1P4, KLHL33, RBMXP4, NRBF2P5, BIRC7, USP27X, TMEM121B, RP1-179N16.3, PARD6B, RP11-44F14.1, LRP2BP, RAD54L2, AC074141.3, CCR4, MTCO3P11, LIN52, ZMYND10, ARHGAP44, CTD-2521M24.13, PCSK2, SYCP3, VRK3, GPR157, SULT1A1, GPM6A,
BTBD9, MORN3, ZNF200, RPL7P21, SKA1, NFE2L3P1, MMACHC, ENO4, C6orf132, MYO15A, TTC39C, LGMNP1, ZC3H8, TRIM72, ALG14, PRKCZ, LAMB4, PGBD4, PSG2, CHST12, PPIL6, SAG, RPL3L, EFNA5, LHX4,
ZYG11A, DPP6, ZNF273, TFAP2B, GDPGP1, FTH1P7, AGAP14P, ZNF625, ZNF786, GDAP1L1, LRRC37A, CADPS, EFR3B, LTB4R, ZNF321P, FAM186B, AUNIP, CDKL4, CACNA1A, ZNF490, EFCAB11, CNNM2, EMC3-AS1, ARGFXP1, EMX2,
STK31, GPR83, LRRC74B, RP11-174O3.3, GSTO2, AP1M1, RPS6KA6, RPL7P9, HSPA1B, SLC26A4, PCDHGA6, SERAC1, CDKL1, ACSF3, HMGN2P3, CYP2G1P, RP11-553P9.1, CD3G, ZNF506, VMAC, RP11-756P10.3, CATIP, MIA2, SNX22, RP11-15B24.5

Transcription factor: MSX1 (msh homeobox 1)
